# Assembly of active LPL and LIPC lipase complexes

Organism: Rattus norvegicus
Source: Reactome, Enrichment Map gene sets
Note: members projected from human orthologs

Genes (11):
Lmf2, Lpl, Pcsk5, Gpihbp1, Furin, Angptl8, Pcsk6, Angptl3, Angptl4, Lmf1, Lipc

Identifier: R-RNO-8963889.1
